Transcription factor: ZNF439 (zinc finger protein 439)
Species: Homo sapiens
Database: ChEA3 tissue library, pancreas
Content: genes co-expressed with the factor in samples of this tissue

Co-expressed genes (300):
ZNF791, RPP14, ZNF529, ZNF844, ZNF426, SGK3, SHPRH, ZNF347, ZNF280D, CTD-2554C21.2, ZNF506, ZNF264, GPALPP1, CCDC30, ZNF875, USP8, N4BP2L2, SLC25A16, ZNF611, GTF2IRD2B, AGO3, INPP5B, TMEM192, ZNF557, SFT2D2,
ZNF829, RPS6KL1, GFOD2, ZNF667, ZNF765, ZNF383, SLC30A4, CNKSR3, CLN5, ZNF554, ZNF549, ZBTB37, ZNF37A, GTF2IRD2, ZNF814, DAPK2, ABCC9, UGGT2, ZNF793, CARF, PUS7L, DNAL1, ZNF382, ZNF891, ZNF665,
ZNF527, RIMS2, ZNF483, EFHC1, FAM47E, ASB3, FRK, ODF2L, ZNF101, PDE1B, TIMM23B, KPNA5, EFCAB6, ZNF19, FAM228B, KANSL1L, CCDC122, FTO, NOPCHAP1, TMEM45A, RPAP2, KIF6, LRRC57, SEPTIN7P2, ICA1L,
SIAH1, ACACB, RNF115, FAM221A, KIAA1328, ZNF675, ASTN2, CFAP69, NMNAT1, FAM241A, SCAND2P, ZNF451, RP11-586D19.1, WDPCP, EVI5, EPC1, ZNF766, BLOC1S6, IGHVII-30-43, SEC14L6, SACK1F, RP11-286N22.8, ZNF835, MCF2L2, NAPG,
ZBTB8B, GRM6, EPB41L4A, CDKL5, NPHP1, ZNF556, ZNF329, ALOX12P2, SULT1B1, XPNPEP3, LPIN1, ZNF471, NIM1K, ASPA, ZNF26, INTU, ADGRD2, HTN1, CRYBB2P1, AP4S1, HINFP, LRIG2, SLC60A2, CSPG4P12, WHAMMP3,
ZNF419, CYP4F8, GOSR1, C2orf92, ADAM32, HLA-DQA1, TMEM212, SPATA6L, MAGI2, ZNF585B, PALS2, ZNF224, PEAK1, FCAR, PLEKHD1, DDHD1, HYDIN, ATP6V0A2, CA5A, PDE6A, XKR4, ZNF8, RP11-124L9.2, MTO1, GABPB2,
ZNF562, DCAF16, COX18, C4orf36, TBC1D32, PCDHGA6, ZNF774, FAM227A, ZBTB8A, USP33, MORC4, EPPIN, GNRHR2, MYLK3, RP11-307A17.2, ZNF570, TPM3P9, GLIPR1L2, TCTN1, FSIP2, PLA2G4C, PXMP4, ZNF250, IL12RB1, SMAD2,
ORC4, RPS6KA5, TBC1D8B, KCTD19, USHBP1, ZNF445, CYSLTR1, HERC2P8, NIBAN3, PPP5D1P, GPR155, POTEC, ZNF713, NXPE3, ZSCAN5A, RNFT2, TRMT9B, FER1L5, TIGD1, SSBP2, MIPOL1, RUFY3, UBAP1L, KIR3DX1, CFAP74,
DMAC2L, FGGY, RP11-111M22.2, PATJ, ZNF788P, SCIN, OPRM1, DRC3, ZNF470, DCDC1, IRGQ, LARP1B, STRC, ZNF37BP, SLC1A6, PINLYP, GK5, SAG, UNC80, MDM4, CA5B, YAF2, PARP15, STK33, SYNPO2L,
NANOG, WHAMM, CFAP221, PPM1K, PPP1R9A, CATSPERG, SPN, MCPH1, TOGARAM1, TRIM73, NRDE2, CCDC27, ATP9B, LRRC37B, TOR1AIP2, CCL16, ZNF44, LCLAT1, MYT1L, ARSG, ZNF490, ELF2, SRARP, ZNF440, RGS22,
FAM153B, TMEM116, SIGLEC10, AACS, DRC8, SLFN12L, HERC1, BAZ2B, MR1, C5AR2, RASEF, ACSM2A, LDHAL6CP, GOLGA2P5, MYO15A, TSPAN10, DDX25, SRD5A1, AC017081.1, AC017081.3, ADAMTSL3, ZSCAN30, ZFP14, CATSPER2, HELB,
TULP4, LILRB4, CTCFL, GSTO2, GARRE1, NAIP, HERC2P5, METTL6, LINC02898, SLC35E3, OPHN1, WHAMMP2, TMEM182, SPEF2, HYDIN2, PCDHA9, SAR1B, ACOT11, ANKRD36BP2, TMEM266, TCAF2, ZNF525, FBXW12, PCDHGA8, FAM186A
